# regulation of JNK cascade (GO:0046328)

Organism: Drosophila melanogaster
Source: FlyEnrichr library GO Biological Process GeneRIF Predicted zscore
Set type: genes predicted for the term from their co-expression with genes already linked to it

Genes (56):
AGO2 Akt AlaRS aop CaBP1 cher cora cpa cpb Cyfip Dark dl dos Dp1 Dredd EndoGI ex gammaCOP gbb Ge-1 GlyRS Gp93 Hem Kdm2 kst
kto l(2)gd1 loco Map205 MAPk-Ak2 mib1 Moe mop Myo31DF mys Pak3 Pi3K92E pnr pnt Rab6 Rip11 Sara Sec6 Shc SMC1 Socs36E spi sqh Src42A SREBP
Syb tsh Vang Xbp1 yata yki
